# auditory behavior (GO:0031223)

Organism: Homo sapiens
Source: miEAA, GO Annotations indirect mature

microRNAs (4):
- hsa-let-7i-5p
- hsa-miR-155-5p
- hsa-miR-335-5p
- hsa-miR-9-3p
